overfeeding
Homo sapiens, Harmonizome dataset GeneRIF Biological Term Annotations

Set type: biological term
Association: gene-biological term associations from literature-supported statements describing functions of genes
Measurement: association by literature curation

Genes (7):
- ATP1A2 (ATPase Na+/K+ transporting subunit alpha 2)
- CETP (cholesteryl ester transfer protein)
- FGF21 (fibroblast growth factor 21)
- NAMPT (nicotinamide phosphoribosyltransferase)
- PIK3R1 (phosphoinositide-3-kinase regulatory subunit 1)
- PPARGC1A (PPARG coactivator 1 alpha)
- RBP4 (retinol binding protein 4)
